# Bumetanide

Organism: Homo sapiens
Source: Harmonizome dataset CTD Gene-Chemical Interactions
Set type: chemical
Association: gene-chemical associations by manual literature curation
Measurement: association by literature curation

A member of the class of benzoic acids that is 4-phenoxybenzoic acid in which the hydrogens ortho to the phenoxy group are substituted by butylamino and sulfamoyl groups. Bumetanide is a diuretic, and is used for treatment of oedema associated with congestive heart failure, hepatic and renal disease. (Chemical Entities of Biological Interest Ontology, CHEBI_3213)

Genes (11):
- SLC22A7 (solute carrier family 22 member 7)
- SLC12A2 (solute carrier family 12 member 2)
- SLC22A8 (solute carrier family 22 member 8)
- SLC22A11 (solute carrier family 22 member 11)
- SLC19A1 (solute carrier family 19 member 1)
- ABCC4 (ATP binding cassette subfamily C member 4 (PEL blood group))
- REN (renin)
- F2RL1 (F2R like trypsin receptor 1)
- SLC17A3 (solute carrier family 17 member 3)
- SLC12A7 (solute carrier family 12 member 7)
- CFTR (CF transmembrane conductance regulator)

Link: http://ctdbase.org/detail.go?type=chem&acc=D002034
